Organism: Homo sapiens
Source: Enrichr library Rummagene signatures
Set type: gene sets mined from supplementary tables of open-access papers
Resource: https://rummagene.com/

Labelled up (13):
- RTN4R (reticulon 4 receptor)
- MARCHF1 (membrane associated ring-CH-type finger 1)
- ACP3 (acid phosphatase 3)
- DBP (D-box binding PAR bZIP transcription factor)
- ECHDC3 (enoyl-CoA hydratase domain containing 3)
- ZNF646 (zinc finger protein 646)
- TNFAIP6 (TNF alpha induced protein 6)
- IL15 (interleukin 15)
- CDH4 (cadherin 4)
- VMP1 (vacuole membrane protein 1)
- RXFP2 (relaxin family peptide receptor 2)
- ASCC1 (activating signal cointegrator 1 complex subunit 1)
- ZNF346 (zinc finger protein 346)

Set: PMC7171765-12863 2020 Article 852.nxml--Up Down
Study: PMC7171765
